increased mitophagy
Schizosaccharomyces pombe, PomBase single-locus phenotype annotations

A cellular process phenotype in which the occurrence of mitophagy is increased.

Identifier: FYPO:0000501
Synonyms: increased autophagy of mitochondrion
Parent terms: is a abnormal mitophagy
Child terms with annotated genes: increased mitophagy during stationary phase (2)

Genes whose perturbation gives this phenotype (1):
- tor2 (TORC1 serine/threonine protein kinase Tor2): tor2-13 (amino_acid_mutation, Not assayed or wild type, Western blot assay) PMID:33138913

Further genes annotated to more specific terms (2):
- mgr3 (TPR repeat-containing protein)
- yme1 (i-AAA protease Yme1)
